Banyu CPTP
Homo sapiens, Probes & Drugs

Targets (5):
- CHRM1 (cholinergic receptor muscarinic 1): cellular pActivity 6.92
- CHRM2 (cholinergic receptor muscarinic 2): cellular pActivity 7.52
- CHRM3 (cholinergic receptor muscarinic 3): cellular pActivity 9.51
- CHRM4 (cholinergic receptor muscarinic 4): cellular pActivity 7.85
- CHRM5 (cholinergic receptor muscarinic 5): cellular pActivity 7.43
